# DRUG DEPENDENCE

Organism: Homo sapiens
Source: Enrichr library Jensen DISEASES Experimental 2025
Set type: genes associated with a disease
Resource: http://diseases.jensenlab.org/

Genes (171):
ADGRV1, AGBL4, AKAP1, AMT, ANKS1B, ARID5B, ASXL1, BAD, BANK1, BARHL2, BDNF, BLM, BNC1, BTBD18, BTN2A2, BTN3A1, BTN3A2, C18orf32, C20orf203, C3orf62, CADM2, CAMKMT, CATSPERZ, CCDC88B, CEP57,
CHRNA2, CLU, CNIH3, CNNM2, CNOT4, CTNNA2, CTNNAL1, CTNND1, CTTNBP2, DPP4, DPYD, DRD2, DYM, ECRG4, EED, ELAVL4, ELOVL3, ENO4, EPB41, EPHX2, ERC2, ERCC8, ESRRA, FANCL, FBXL15,
FES, FOXP2, FRRS1L, FURIN, GAPVD1, GBF1, GNAI2, GNAT1, GPR137, H1-3, H2BC10, H2BC9, H3C6, H3C7, H3C8, H4C6, H4C7, H4C8, HAX1, HDDC3, HDGFL3, HIKESHI, HSPA12A, HSPA5, HYAL3,
IFRD2, KAT2B, KCNK4, KDM4A, LIPG, LITAF, LSM8, LSMEM2, LTAP1, LYSMD3, MAGI2, MAML2, MAML3, MAN2A2, MED19, METTL15, MSI2, MTMR2, NCAM1, NCK2, NDUFAF2, NFKB2, NICN1, NOL4L, NT5C2,
NUP210L, OPRD1, OTX2, PDE4B, PITX3, PLCB3, PLCL2, POU4F2, PPP6C, PRC1, PRDX5, PSAPL1, PSD, PTK2B, PTPRF, RABEPK, RBM5, RBM6, RCCD1, REV3L, RHOA, RMI2, RPEL1, RPL17, RPS6KA4,
RTKN2, RUNX1T1, SCAI, SCARA3, SCOC, SELENOH, SEMA3B, SEMA3F, SEMA6D, SGO1, SH3GL3, SHTN1, SIX2, SIX3, SLC38A3, SLC39A8, SLC4A10, SLC60A2, SMIM15, SORCS2, SORL1, ST3GAL3, TANK, TCF20, TCTA,
TENM2, TMEM170B, TMEM245, TMPRSS5, TMX2, TOX, TPM3, TRMT112, TTC29, UBAP2L, UNC45A, USP4, VAX1, VRK2, YTHDF2, ZBTB20, ZDHHC5, ZNF184, ZNF391, ZNF804A, ZSWIM6
